Organism: Pseudomonas aeruginosa PAO1
Source: Gene Ontology annotations
Aspect: biological process
Evidence codes: IBA biological aspect of ancestor

Genes annotated directly: involved in, IBA (7):
PA2060 PA2058 PA1809 PA2059 PA1808 PA1811 PA1810

GO term: microcin transport
The directed movement of microcin, a class of glycine-rich, bactericidal peptides (antibiotics) produced by some enteric bacteria, into, out of or within a cell, or between cells, by means of some agent such as a transporter or pore.
Identifier: GO:0042884
Parent terms: is a nitrogen compound transport
